Pamidronate Action Pathway
Homo sapiens, PathWhiz, Enrichment Map gene sets

Identifier: PW000273

Genes (21):
ACAT2, CYP51A1, DHCR24, EBP, FDFT1, FDPS, GGPS1, HMGCR, HSD17B7, IDI1, LIPA, LSS, MSMO1, MVD, MVK, NSDHL, PMVK, SC5D, SOAT1, SQLE, TM7SF2
